carcinoma, squamous cell; mouth neoplasms; oropharyngeal neoplasms
Homo sapiens, Harmonizome dataset GAD Gene-Disease Associations

disease cluster belonging to disease group cancer (Genetic Association Database)

Set type: disease
Association: gene-disease associations curated from genetic association studies
Measurement: genetic association by data aggregation from genome-wide association and other genetic association studies

Genes (8):
- CYP1A1 (cytochrome P450 family 1 subfamily A member 1)
- CYP2E1 (cytochrome P450 family 2 subfamily E member 1)
- EPHX1 (epoxide hydrolase 1)
- GSTM1 (glutathione S-transferase mu 1)
- GSTP1 (glutathione S-transferase pi 1)
- GSTT1 (glutathione S-transferase theta 1)
- MPO (myeloperoxidase)
- NAT2 (N-acetyltransferase 2)
